# positive regulation of mRNA 3'-end processing

Organism: Gallus gallus
Source: Gene Ontology annotations
Aspect: biological process
Evidence codes: IEA electronic annotation; ISS sequence or structural similarity

Any process that activates or increases the frequency, rate or extent of mRNA 3'-end processing.

Genes annotated directly (2):
- CDC73 (cell division cycle 73): involved in, IEA; ISS
- DHX36 (DEAH-box helicase 36): involved in, IEA

Identifier: GO:0031442
Synonyms: up regulation of mRNA 3'-end processing; up-regulation of mRNA 3'-end processing; upregulation of mRNA 3'-end processing
Parent terms: is a regulation of mRNA 3'-end processing; is a positive regulation of mRNA processing
Regulates: positively regulates mRNA 3'-end processing
